C1QB (Homo sapiens): relations recorded in curated interaction databases

C1QB interacts with ADAMTS7 (BioGRID) [PMID 33961781]; ARSK (BioGRID) [PMID 33961781]; ART5 (BioGRID) [PMID 33961781]; ATP12A (IntAct/BioGRID) [PMID 26186194, 28514442]; B3GNT3 (BioGRID) [PMID 33961781]; BDNF (BioGRID) [PMID 33961781]; BMP1 (BioGRID) [PMID 33961781]; BMP8A (BioGRID) [PMID 33961781]; C1QA (BIND/IntAct/HPRD) [PMID 7240, 12960167, 21054788]; C1QC (BIND/IntAct) [PMID 12960167, 21054788]; C1R (HPRD) [PMID 1370572]; C6orf120 (BioGRID) [PMID 26186194]; CCR1 (BioGRID) [PMID 33961781]; CELSR1 (BioGRID) [PMID 33961781]; CERCAM (BioGRID) [PMID 33961781]; CHPF2 (BioGRID) [PMID 33961781]; CHRNA5 (BioGRID) [PMID 33961781]; CHST14 (BioGRID) [PMID 33961781]; CLSTN1 (BioGRID) [PMID 33961781]; CNTNAP3 (BioGRID) [PMID 33961781]; COL12A1 (BioGRID) [PMID 33961781]; COL18A1 (BioGRID) [PMID 33961781]; COL4A2 (BioGRID) [PMID 26186194]; COL6A2 (BioGRID) [PMID 33961781]; COLGALT2 (BioGRID) [PMID 26186194].
C1QB interacts with DDRGK1 (BioGRID) [PMID 32807901]; DEFA1 (HPRD) [PMID 9444979]; DEFA1B (HPRD) [PMID 9444979]; DMWD (IntAct/BioGRID) [PMID 28514442, 33961781]; EDA2R (IntAct/BioGRID) [PMID 21988832]; EED (BioGRID) [PMID 24457600]; FGFR3 (BioGRID) [PMID 33961781]; FGFR4 (BioGRID) [PMID 33961781]; FN1 (IntAct/BioGRID) [PMID 23750785, 26186194, 28514442, 33961781]; FOXRED2 (BioGRID) [PMID 33961781]; GAS6 (BioGRID) [PMID 33961781]; GK (BioGRID) [PMID 26186194]; GNG8 (BioGRID) [PMID 33961781]; GUSB (BioGRID) [PMID 33961781]; HLA-DRA (BioGRID) [PMID 33961781]; HRG (HPRD) [PMID 9184145]; HYAL2 (BioGRID) [PMID 33961781]; IL32 (BioGRID) [PMID 25178676]; INSR (BioGRID) [PMID 33961781]; LAMA5 (BioGRID) [PMID 33961781]; LOXL2 (BioGRID) [PMID 33961781]; LRFN3 (BioGRID) [PMID 33961781]; LRP1 (IntAct) [PMID 21054788]; MAN2A2 (BioGRID) [PMID 33961781]; MAN2B1 (BioGRID) [PMID 33961781].
C1QB interacts with MAN2B2 (BioGRID) [PMID 33961781]; MANBA (BioGRID) [PMID 33961781]; METAP2 (IntAct/BioGRID) [PMID 26186194, 28514442, 33961781]; METRN (BioGRID) [PMID 33961781]; METRNL (BioGRID) [PMID 33961781]; MGAT5 (BioGRID) [PMID 33961781]; MYCBP2 (BioGRID) [PMID 33961781]; MYOC (BioGRID/HPRD) [PMID 16289162]; NAAA (BioGRID) [PMID 33961781]; NAGA (BioGRID) [PMID 33961781]; NAGLU (BioGRID) [PMID 33961781]; NLGN2 (BioGRID) [PMID 33961781]; NOCT (IntAct/BioGRID) [PMID 28514442]; OBSL1 (BioGRID) [PMID 31343991]; OLFM2 (BioGRID) [PMID 33961781]; P3H3 (IntAct/BioGRID) [PMID 26186194, 28514442, 33961781]; P3H4 (BioGRID) [PMID 26186194, 33961781]; PCSK6 (BioGRID) [PMID 33961781]; PCSK9 (BioGRID) [PMID 33961781]; PINK1 (BioGRID) [PMID 33961781]; PLOD2 (BioGRID) [PMID 33961781]; PLXNA1 (BioGRID) [PMID 33961781]; PLXNA3 (BioGRID) [PMID 33961781]; PTPRU (BioGRID) [PMID 33961781]; PTX3 (HPRD) [PMID 12645945].
C1QB interacts with RELA (IntAct/BioGRID) [PMID 21988832]; SEMA6B (BioGRID) [PMID 33961781]; SLCO1A2 (BioGRID) [PMID 33961781]; TMEM132A (BioGRID) [PMID 33961781]; TRHDE (BioGRID) [PMID 33961781]; UBE2U (BioGRID) [PMID 33961781]; UBQLN2 (IntAct/BioGRID) [PMID 32296183]; UFL1 (BioGRID) [PMID 32807901]; USP30 (IntAct/BioGRID) [PMID 26186194, 28514442, 33961781]; VHL (IntAct/BioGRID) [PMID 26186194, 28514442]; VWDE (BioGRID) [PMID 33961781]; ZNG1A (BioGRID) [PMID 33961781]; ZRANB1 (BioGRID) [PMID 35944360].
C1QB is in a complex with C1QA (IntAct/CORUM) [PMID 938474, 14681455, 18250442, 20548024, 22536204, 26489954 and 4 more]; C1QC (IntAct/CORUM) [PMID 938474, 14681455, 18250442, 20548024, 22536204, 26489954 and 4 more].